Organism: Homo sapiens
Source: Harmonizome dataset DISEASES Text-mining Gene-Disease Association Evidence Scores
Set type: disease
Association: gene-disease associations from automated text-mining of biomedical literature
Measurement: association by text-mining

Genes (12):
- CHMP2A (charged multivesicular body protein 2A)
- SPARC (secreted protein acidic and cysteine rich)
- IBSP (integrin binding sialoprotein)
- BGLAP (bone gamma-carboxyglutamate protein)
- PDLIM7 (PDZ and LIM domain 7)
- LOX (lysyl oxidase)
- PDGFB (platelet derived growth factor subunit B)
- FUT4 (fucosyltransferase 4)
- SPP1 (secreted phosphoprotein 1)
- CSF3 (colony stimulating factor 3)
- RB1 (RB transcriptional corepressor 1)
- PCNA (proliferating cell nuclear antigen)

Set: fibrosarcomatous osteosarcoma
